Dorsomedial nucleus of the hypothalamus
Mus musculus, Enrichr library Allen Brain Atlas

Set type: genes expressed above or below the brain average in a brain structure
Resource: http://www.brain-map.org/

Up-regulated or higher (301):
Sox2, N4bp1, Frmpd2, Agxt2, Odad4, Gzmk, Pfdn5, Mak, Gpr101, Marveld3, Fezf1, Mindy4, Clec1b, Ring1, Amigo2, Hc, Gnb2, Frat1, Pusl1, Gask1a, Tekt1, Cish, Carmil3, Marchf7, Oxt,
Gdpd2, Anapc4, Sptlc3, Nkain2, Ttll8, Cdhr4, Ccdc78, Poldip3, Dync2h1, Hyou1, Cdh2, Trhr, Asb4, RSPH3, Pnma3, Dph2, Isl1, Nipal4, Nova1, Ankmy2, Pkp3, Hrh4, Ate1, Pdia6, Mrgpre,
Rabl2, Erp29, Trh, Vat1, Surf4, Il17f, Hspa13, Gpc4, Wsb1, Msrb2, Efcab9, Ttc12, Nenf, Rpl3l, Srsf2, Ppp1r14c, Zcchc12, ZNF519, Klhl10, Senp7, Usp29, Timp1, Rcn1, Epcam, Krtcap2,
Il27ra, Cybb, Gpc3, Rs1, Slc35e4, Nnat, Lca5, Fbxo17, Lrrc36, Vwa3a, Foxb1, Pam, Pgrmc1, Sdc2, Atp13a4, Fam161a, Gtf3c2, Nr0b1, Sgpp1, Samhd1, Erg, Cnn2, Pcsk1, Cd8b1, Akr1b10,
Adra2a, Pkd1, Ascl2, Sema4f, Tacr3, Gal, Ece2, Esyt3, Arl10, Pacc1, Esr1, Tro, Slc1a4, Abhd8, Aldh4a1, Crabp1, Gabrq, Samsn1, Aspm, Mboat7, Gpx3, Apoa5, Tent5a, Vim, Pcsk1n,
Hap1, Syce1, C2ORF68, Nipal3, Lrrc45, Baiap3, Ndrg2, Agrp, Podxl2, Ssr1, Pdxk, Mcfd2, Fbxo10, Bsx, Adcyap1, Gpr45, Abat, Adgrg1, Zp3, Gnai2, Cdc7, Armc9, Siglecl1, Gpr171, Cartpt,
Brd1, Prmt2, Cd99l2, Or56a3, Gtf2i, Ddx39b, Galr1, Zmym4, Mtx2, Amy2b, Smad5, Stard3nl, CYP2J2, Gpr35, Mov10, Dnajc11, Plagl1, Fah, C17ORF80, Atic, Lfng, Chrm5, Fscn2, Rab9b, Naa20,
Hcrt, Ets2, Rtl5, Asl, Tspan12, Ttc4, Fgfr3, Tfcp2, Arhgap27, Tm9sf4, Galns, Ngb, Foxj1, Get1, Lancl1, Ecel1, Usp22, Atoh1, Calcr, Col22a1, Ift81, Bag2, Avil, Arhgap36, Gpr50,
Spcs2, Taf9b, Rpn1, Zmym5, Napepld, Slc5a3, Csn2, Spint2, Spag16, Ormdl3, Anks6, Ghrhr, Rps12, Hand1, Cdhr2, Dlk1, Zmym3, Huwe1, Tmem176b, Pitpnm1, Hdac7, Ddx39a, Tac2, Fxyd6, Zdbf2,
Tlr9, Psmb4, Hdc, Tm4sf20, N4bp2, Slc12a4, Ucn3, Adamts1, Bub3, Mesd, Qpctl, S100pbp, Ccdc180, C22ORF23, Tmem176a, Nlrc4, Mapk15, Itih3, Il4ra, Thsd1, Grtp1, Rps19, Nol3, Fkbp6, Or5ar1,
Sox11, Ccdc82, Gjd4, Magel2, Lgals8, Pdilt, Tmx1, Mycbpap, C17ORF74, Prpsap2, Npy2r, AW554918, Coq8b, Fhl1, Ctxn2, Dlx1, Pcbp4, Kmt5c, Gstz1, Camsap1, Psme1, Gpld1, Ppm1n, Hsd3b7, Amhr2,
Lrrc46, Slamf1, Ccl24, C16ORF52, Ddx55, Pmch, Fzd5, Scg2, Gtf2h2, Rbl1, Zfr, Cul7, Donson, Ly96, Peg10, Slc37a1, Tmem106c, Wdr6, Tmed4, LOC728392, KIAA1024L, Nr5a1, Lepr, Blcap, Gsx1,
Tra2b

Down-regulated or lower (300):
A2ml1, Aadacl4, Abhd6, Abo, Acox3, Acsm5, Adam11, Adck2, Adcy9, Adgrf3, Adgrg2, Adra1d, Ahdc1, Aifm1, Ak7, Aloxe3, Ambn, Amdhd1, Amtn, Ankle1, Ankmy1, Ankrd12, Ankrd53, Ankrd7, Aoc3,
Arl6ip4, Asb10, Asb11, B4galnt3, Bag5, Bola1, Brsk2, C10ORF107, C11ORF88, C15ORF61, C16ORF46, C17ORF67, C1ORF210, C1qtnf5, C5ORF22, Camp, Cby2, Ccdc102a, Ccdc93, Ccne1, Cd40lg, Cercam, Cerk, Cfap70, Chit1,
Ckmt2, Coq3, Cpap, Crlf1, Crygc, Csf3, Ctr9, Cyp1a2, Cyp2r1, DAZ2, Dbf4, Dcp2, Ddx28, Ddx46, Depdc1b, Dhx38, Diaph1, Dnaaf10, Dnai1, Dph1, Dpp7, Dscam, Egln3, Ehd1, Eif2a,
Eif5b, Elovl1, Elp4, Entr1, Epha2, Erich1, Esf1, Evx2, Exoc2, Fam3b, Far2, Fbxl14, Fbxw7, Fcamr, Fcer1a, Fgd4, Fgf21, Fgfbp3, Fhdc1, Flt4, Foxi2, Fut2, Fzd1, G0s2, Gcdh,
Gins3, Gnat3, Gorab, Gphb5, Gpkow, Gpr150, Gpr155, Gpr160, Gpr63, Grxcr1, Gtsf1l, Gxylt2, H2bc7, Heatr3, Hepacam2, Hoxa9, Hoxd1, Hs3st3a1, Hs6st1, Hsd11b2, Ift20, Il13, Il23r, Ints5, Irak1bp1,
Irak4, Itga9, Itgb4, Jakmip2, Jmjd4, Kcnc3, Kcng4, Kcnk1, Kcnk6, Kctd18, Khdc4, KIAA0586, KIAA2018, Klhdc7a, Klhl38, Klhl6, Klk8, Klrd1, Krt4, Krtap15-1, Lgi2, Tgs1, LOC100129520, Lpin3, Lrguk,
Lrig2, Lrp10, Lrrc39, Lrrc8b, Lsm14b, Lta, Ltb, Magea10, Map1lc3a, Map3k13, Mblac2, Mc2r, Mindy3, Mknk2, Mllt6, Mob1b, Mob3c, Mre11a, Mrpl46, Mrpl55, Ms4a1, Mtmr2, Mtnr1b, Muc5b, Mybphl,
Mylpf, Myo1d, Myo5c, Myo6, Ndufaf4, Nek6, Nol8, Nox3, Nudt12, Nudt22, Or6k2, Pabpc1l, Pacrg, Pals2, pc, Pde6c, Peds1, Pfn3, Pgp, Phospho1, Pkd1l3, Pkib, Plekhg4, Plekho1, Plpp6,
Pls1, Pno1, Pnpt1, Pofut1, Polrmt, Ppp3cc, Prr11, Prss35, Psd4, Psmd9, Ptcd3, Ptchd3, Ptpre, Pxmp4, Pyroxd1, Rab33b, Ranbp17, Rassf5, Rbak, Recql, Rhou, Robo4, Rpf1, Rpia, Rxfp4,
Sack1a, Scamp2, SERHL2, Sfmbt2, Sgcg, Sgk2, Sgms2, Sgsh, Sh3pxd2a, Skp2, Slc22a5, Slc25a31, Slc28a1, Slc36a3, Slc6a8, Spry3, Ss18l2, St3gal6, Star, Stk10, Sucnr1, Sun2, Supt7l, Supv3l1, Sytl1,
Taf1c, Tas1r2, Tas2r138, TAS2R4, Tbxa2r, TCTE3, Thap12, Tktl2, Tmc2, Tmed5, Tmed6, Tmem106a, Tmem134, Tmem170, Tmem238, Tmem63b, Tmprss12, Tmtc2, Tppp2, Tprkb, Trim54, Trim60, Trnau1ap, Ttc36, Ttc39b,
Ttc9, Ttc9b, Tuft1, Txndc8, Uba1, Ube2g1, Ube2w, Ube3b, Unc50, Ush2a, Vti1a, Vwa3b, Wdr62, Wnk4, Xylb, Zar1, Zbtb35, Zfp212, Zfp62, Zfp804a, Zkscan3, ZNF174, ZNF707, ZNF778, Zwilch
